GO term: FMN binding
Species: Candida albicans SC5314
Database: Gene Ontology annotations
Description: Binding to flavin mono nucleotide. Flavin mono nucleotide (FMN) is the coenzyme or the prosthetic group of various flavoprotein oxidoreductase enzymes.
Identifier: GO:0010181
Synonyms: flavin mononucleotide binding
Parent terms: is a ribonucleotide binding; is a anion binding
Aspect: molecular function
Evidence codes: IBA biological aspect of ancestor; IEA electronic annotation

Genes annotated directly (2):
- CAALFM_C200840WA (NAPDH-dependent diflavin reductase): enables, IEA; IBA
- NCP1 (Ncp1p): enables, IEA; IBA

Genes annotated directly: enables, IEA (22):
- CAALFM_C111290WA (uncharacterized protein)
- CAALFM_C200110WA (uncharacterized protein)
- CAALFM_C207270WA (uncharacterized protein)
- CAALFM_C601420CA (uncharacterized protein)
- CAALFM_C602290CA (putative tRNA 4-demethylwyosine synthase)
- CAALFM_C703200CA (uncharacterized protein)
- CAALFM_CR00380WA (uncharacterized protein)
- EBP1 (Ebp1p)
- EBP7 (Ebp7p)
- ECM17 (sulfite reductase (NADPH) subunit beta)
- GLT1 (glutamate synthase (NADH))
- NDH51 (Ndh51p)
- OSM1 (Osm1p)
- OSM2 (fumarate reductase)
- OYE2 (NADPH dehydrogenase)
- OYE22 (Oye22p)
- OYE23 (Oye23p)
- OYE32 (Oye32p)
- PST1 (Pst1p)
- PST2 (Pst2p)
- PST3 (flavodoxin-like fold family protein)
- YCP4 (flavodoxin-like fold family protein)

Genes annotated directly: enables, IBA (4):
- MET10 (sulfite reductase subunit alpha)
- ARO2 (bifunctional chorismate synthase/riboflavin reductase)
- HAL3
- CAB3
